GO term: response to cytokinin
Species: Arabidopsis thaliana
Database: Gene Ontology annotations
Description: Any process that results in a change in state or activity of a cell or an organism (in terms of movement, secretion, enzyme production, gene expression, etc.) as a result of a cytokinin stimulus.
Identifier: GO:0009735
Synonyms: response to cytokinin stimulus
Parent terms: is a response to hormone
Child terms with annotated genes: detection of cytokinin stimulus (1); cellular response to cytokinin stimulus (76)
Aspect: biological process
Evidence codes: IBA biological aspect of ancestor; IDA direct assay; IEP expression pattern; IGI genetic interaction; IMP mutant phenotype

Genes annotated directly (68):
- ABCB4 (ATP binding cassette subfamily B4): acts upstream of or within, IEP PMID:16243904
- ACC1 (acetyl-CoA carboxylase 1): acts upstream of or within, IMP PMID:9449673
- ACR4 (ACT domain repeat 4): acts upstream of or within, IEP PMID:12481063
- ACS5 (ACC synthase 5): acts upstream of or within, IMP PMID:9539813
- ACT2 (actin 2): acts upstream of or within, IEP PMID:16212609
- ADA2B (ADA2 2B): acts upstream of or within, IMP PMID:12747832
- ARR11 (response regulator 11): acts upstream of or within, IGI with ARR11, RR1, RR2 PMID:16227453
- ARR15 (response regulator 15): acts upstream of or within, IEP PMID:11115887; IEP PMID:12354925; IEP PMID:16407152
- ARR3 (response regulator 3): acts upstream of or within, IEP PMID:9662428
- ARR4 (response regulator 4): acts upstream of or within, IEP PMID:16407152; IEP PMID:9634588
- ARR6 (response regulator 6): acts upstream of or within, IEP PMID:11115887; IEP PMID:16407152
- ARR7 (response regulator 7): acts upstream of or within, IEP PMID:16407152
- ARR9 (response regulator 9): acts upstream of or within, IEP PMID:16407152
- AT1G09190 (Tetratricopeptide repeat (TPR)-like superfamily protein): involved in, IEP PMID:38069246
- AT1G30260 (galactosyltransferase family protein): acts upstream of or within, IEP PMID:16212609
- AT1G31040 (PLATZ transcription factor family protein): involved in, IDA PMID:35139177; IBA
- AT1G31760 (SWIB/MDM2 domain superfamily protein): involved in, IEP PMID:38069246
- AT1G58220 (Homeodomain-like superfamily protein): acts upstream of or within, IDA PMID:32451448
- AT1G64360 (uncharacterized protein): involved in, IEP PMID:27462324
- AT1G74120 (Mitochondrial transcription termination factor family protein): involved in, IEP PMID:38069246
- AT1G79220 (Mitochondrial transcription termination factor family protein): involved in, IEP PMID:38069246
- AT2G17785 (zinc-binding protein-like protein): involved in, IBA
- AT2G25625 (histone deacetylase-like protein): involved in, IEP PMID:25538186
- AT2G37320 (Tetratricopeptide repeat (TPR)-like superfamily protein): involved in, IEP PMID:38069246
- AXR1 (NAD(P)-binding Rossmann-fold superfamily protein): acts upstream of or within, IGI with RR5 PMID:23279608
- CGA1 (cytokinin-responsive gata factor 1): acts upstream of or within, IEP PMID:16212609 | involved in, IEP PMID:17587690; IEP PMID:21453984; IEP PMID:22811435
- CIPK3 (CBL-interacting protein kinase 3): acts upstream of or within, IEP PMID:16212609
- CYCD3;1 (CYCLIN D3;1): acts upstream of or within, IMP PMID:17726100
- EBP (ethylene-responsive element binding protein): acts upstream of or within, IEP PMID:16212609
- ESR1 (Integrase-type DNA-binding superfamily protein): acts upstream of or within, IEP PMID:11752375
- GCR1 (G-protein-coupled receptor 1): acts upstream of or within, IMP PMID:9512416
- GH9A1 (glycosyl hydrolase 9A1): acts upstream of or within, IMP PMID:12060228
- GIS2 (C2H2 and C2HC zinc fingers superfamily protein): acts upstream of or within, IMP PMID:17507408
- GNC (GATA type zinc finger transcription factor family protein): involved in, IEP PMID:22811435
- GRXS13 (Glutaredoxin family protein): acts upstream of or within, IEP PMID:16212609
- HAT22 (Homeobox-leucine zipper protein family): acts upstream of or within, IEP PMID:16212609 | involved in, IBA
- HAT9 (Homeobox-leucine zipper protein family): involved in, IBA
- HB-2 (homeobox protein 2): acts upstream of or within, IEP PMID:16212609
- HBI1 (basic helix-loop-helix (bHLH) DNA-binding superfamily protein): acts upstream of or within, IEP PMID:16212609
- HP6 (histidine phosphotransfer protein 6): acts upstream of or within, IEP PMID:16400151
- HYL1 (dsRNA-binding domain-like superfamily protein): acts upstream of or within, IMP PMID:11148283
- MIF1 (mini zinc finger 1): acts upstream of or within, IMP PMID:16412086
- MYB33 (myb domain protein 33): involved in, IEP PMID:9839469
- NAC101 (NAC-domain protein 101): acts upstream of or within, IEP PMID:16103214
- PAS1 (FKBP-type peptidyl-prolyl cis-trans isomerase family protein): acts upstream of or within, IMP PMID:9449673
- PLS (polari): acts upstream of or within, IMP PMID:12172017
- POM1 (Chitinase family protein): acts upstream of or within, IMP PMID:11678273
- PTAC12 (plastid transcriptionally active 12): involved in, IEP PMID:33322466
- PTAC14 (plastid transcriptionally active 14): involved in, IEP PMID:33322466
- PTAC6 (plastid transcriptionally active 6): involved in, IEP PMID:33322466
- PTAC7 (plastid transcriptionally active7): involved in, IEP PMID:33322466
- RPN10 (regulatory particle non-ATPase 10): acts upstream of or within, IEP PMID:12671091; IMP PMID:12671091
- RPN12a (regulatory particle non-ATPase 12A): acts upstream of or within, IEP PMID:11826296; IMP PMID:11826296
- RR1 (response regulator 1): acts upstream of or within, IGI with ARR11, RR1, RR2 PMID:16227453; IGI with RR12, RR1, RR10 PMID:16227453; IMP PMID:18502977; IGI with RR12, RR10 PMID:18723577
- RR10 (response regulator 10): acts upstream of or within, IGI with RR12, RR1, RR10 PMID:16227453; IGI with RR12, RR1 PMID:18723577
- RR12 (response regulator 12): acts upstream of or within, IGI with RR12, RR1, RR10 PMID:16227453; IGI with RR1, RR10 PMID:18723577
- RR2 (response regulator 2): acts upstream of or within, IGI with ARR11, RR1, RR2 PMID:16227453; IEP PMID:16407152
- RR5 (response regulator 5): acts upstream of or within, IEP PMID:11115887; IEP PMID:16407152; IEP PMID:9634588
- SAG12 (senescence-associated gene 12): involved in, IEP PMID:10579486
- SHOT1 (Mitochondrial transcription termination factor family protein): involved in, IEP PMID:38069246
- ST4A (sulfotransferase 4A): acts upstream of or within, IEP PMID:17039368
- ST4B (sulfotransferase 4B): acts upstream of or within, IEP PMID:17039368
- ST4C (sulfotransferase 4C): acts upstream of or within, IEP PMID:17039368
- TCP14 (TEOSINTE BRANCHED, cycloidea and PCF (TCP) 14): acts upstream of or within, IMP PMID:22267487
- TCP15 (TCP family transcription factor): acts upstream of or within, IGI with TCP14 PMID:22267487
- TSD2 (S-adenosyl-L-methionine-dependent methyltransferases superfamily protein): acts upstream of or within, IMP PMID:12060228
- VND7 (vascular related NAC-domain protein 7): acts upstream of or within, IEP PMID:16103214
- YUC8 (Flavin-binding monooxygenase family protein): acts upstream of or within, IEP PMID:27827441

Further genes annotated to more specific terms (61):
RR23, AT5G19710, HK3, KNAT2, PRR5, AT4G04402, NAC069, CKI1, PRR7, APRR8, HK5, RR3, SOFL1, AHP1, AT3G30580, AHP4, ZFP6, TOC1, AHP3, ALL1, AT4G33800, AT5G50915, HK2, KNAT3, WOL,
RR21, RR22, LBD4, AT5G38790, RR20, ZFP5, PRR3, EER4, AT1G68360, BRX, RAP2.4, UF3GT, AHP2, RR19, AT1G19200, SPY, RR14, SOB5, AT1G58460, AUF1, NTM1, SOFL2, SRD2, NAC067, ASL9,
AT1G53885, APRR4, AT2G07440, RR13, RR17, PRR9, PKL, RR18, AHP5, ABCG14, RR16
